Gene set: PMC10304248__F3
Species: Homo sapiens
Database: Harmonizome dataset PFOCR Pathway Figure Associations 2024
Description: Mycobacterium tuberculosis and the necrotic-like cell death modulation (Pathway Figure Optical Character Recognition, )
Study: PMC10304248
Link: https://pfocr.wikipathways.org/figures/PMC10304248__F3.html
Set type: pathway
Association: protein-pathway associations extracted from figures in published literature
Measurement: association by literature curation

Genes (19):
- TAB3 (TGF-beta activated kinase 1 (MAP3K7) binding protein 3)
- GPX4 (glutathione peroxidase 4)
- MYD88 (MYD88 innate immune signal transduction adaptor)
- TRAF6 (TNF receptor associated factor 6)
- RIPK3 (receptor interacting serine/threonine kinase 3)
- PPIA (peptidylprolyl isomerase A)
- NLRP3 (NLR family pyrin domain containing 3)
- MLKL (mixed lineage kinase domain like pseudokinase)
- TRADD (TNFRSF1A associated via death domain)
- PTPA (protein phosphatase 2 phosphatase activator)
- ESX1 (ESX homeobox 1)
- TAB2 (TGF-beta activated kinase 1 (MAP3K7) binding protein 2)
- IRAK1 (interleukin 1 receptor associated kinase 1)
- RIPK1 (receptor interacting serine/threonine kinase 1)
- TRAF2 (TNF receptor associated factor 2)
- GSDMD (gasdermin D)
- NOD2 (nucleotide binding oligomerization domain containing 2)
- MALT1 (MALT1 paracaspase)
- TNF (tumor necrosis factor)
